Phenotype: Single umbilical artery
Species: Homo sapiens
Database: Human Phenotype Ontology gene annotations
Description: Single umbilical artery (SUA) is the absence of one of the two umbilical arteries surrounding the fetal bladder and in the fetal umbilical cord.
Identifier: HP:0001195
Synonyms: 2 vessel cord; 2 vessel umbilical cord; Only one artery in umbilical cord instead of two; SUA; Two vessel cord; Two vessel umbilical cord
Parent terms: is a Abnormal fetal cardiovascular morphology; is a Abnormal umbilical cord blood vessel morphology; is a Fetal ultrasound soft marker

Genes with this phenotype in their diseases (48):
- HNRNPK (heterogeneous nuclear ribonucleoprotein K): Au-Kline syndrome (OMIM:616580, 1/2)
- CAPRIN1 (cell cycle associated protein 1): neurodevelopmental disorder with language impairment, autism, and attention deficit-hyperactivity disorder (OMIM:620782, 1/12)
- MYH7 (myosin heavy chain 7): dilated cardiomyopathy 1S (OMIM:613426, 1/4)
- PIGW (phosphatidylinositol glycan anchor biosynthesis class W): Hyperphosphatasia-intellectual disability syndrome (ORPHA:247262, occasional)
- DPF2 (double PHD fingers 2): Coffin-Siris syndrome 7 (OMIM:618027, 1/8)
- PIGO (phosphatidylinositol glycan anchor biosynthesis class O): Hyperphosphatasia-intellectual disability syndrome (ORPHA:247262, occasional)
- FANCF (FA complementation group F): Fanconi anemia complementation group F (OMIM:603467, 1/3)
- HSPG2 (heparan sulfate proteoglycan 2): Silverman-Handmaker type dyssegmental dysplasia (OMIM:224410, 1/2); Dyssegmental dysplasia, Silverman-Handmaker type (ORPHA:1865, occasional)
- MED16 (mediator complex subunit 16): Guillouet-Gordon syndrome (OMIM:621220, 2/2)
- PIGL (phosphatidylinositol glycan anchor biosynthesis class L): Hyperphosphatasia-intellectual disability syndrome (ORPHA:247262, occasional)
- HOXD13 (homeobox D13): VACTERL/VATER association (ORPHA:887, occasional)
- CCDC22 (CCC complex scaffolding subunit CCDC22): 3C syndrome (ORPHA:7, occasional)
- QRICH1 (glutamine rich 1): Ververi-Brady syndrome 1 (OMIM:617982, 1/2)
- FANCB (FA complementation group B): Fanconi anemia complementation group B (OMIM:300514, 1/6); VACTERL with hydrocephalus (ORPHA:3412, occasional)
- ZNF699 (zinc finger protein 699): DEGCAGS syndrome (OMIM:619488, 2/13)
- TRAF7 (TNF receptor associated factor 7): cardiac, facial, and digital anomalies with developmental delay (OMIM:618164, 2/7)
- MAX (MYC associated transcriptional regulator X): polydactyly-macrocephaly syndrome (OMIM:620712, 1/3)
- HPS6 (HPS6 biogenesis of lysosomal organelles complex 2 subunit 3): Hermansky-Pudlak syndrome 6 (OMIM:614075, 1/4)
- PIGY (phosphatidylinositol glycan anchor biosynthesis class Y): Hyperphosphatasia-intellectual disability syndrome (ORPHA:247262, occasional)
- SLC30A9 (solute carrier family 30 member 9): psychomotor regression-oculomotor apraxia-movement disorder-nephropathy syndrome (OMIM:617595, 1/1)
- GATA6 (GATA binding protein 6): Pancreatic hypoplasia-diabetes-congenital heart disease syndrome (ORPHA:2255, very rare); heart defects, congenital, and other congenital anomalies (OMIM:600001, 1/4)
- TAPT1 (transmembrane anterior posterior transformation 1): complex lethal osteochondrodysplasia (OMIM:616897)
- DDX6 (DEAD-box helicase 6): intellectual developmental disorder with impaired language and dysmorphic facies (OMIM:618653, 1/4)
- SCARF2 (scavenger receptor class F member 2): van den Ende-Gupta syndrome (OMIM:600920)
- VPS35L (VPS35 endosomal protein sorting factor like): 3C syndrome (ORPHA:7, occasional)
- MKS1 (MKS transition zone complex subunit 1): Meckel syndrome, type 1 (OMIM:249000)
- PACS1 (phosphofurin acidic cluster sorting protein 1): Schuurs-Hoeijmakers syndrome (OMIM:615009); Schuurs-Hoeijmakers syndrome (ORPHA:329224, occasional)
- WNT3 (Wnt family member 3): tetraamelia syndrome 1 (OMIM:273395, 1/3)
- TWIST2 (twist family bHLH transcription factor 2): ablepharon macrostomia syndrome (OMIM:200110, 1/10)
- PAK2 (p21 (RAC1) activated kinase 2): Knobloch syndrome 2 (OMIM:618458, 1/2)
- WASHC5 (WASH complex subunit 5): Ritscher-Schinzel syndrome 1 (OMIM:220210); 3C syndrome (ORPHA:7, occasional)
- PGAP3 (post-GPI attachment to proteins phospholipase 3): Hyperphosphatasia-intellectual disability syndrome (ORPHA:247262, occasional)
- CACNA1C (calcium voltage-gated channel subunit alpha1 C): Timothy syndrome (OMIM:601005, 2/17)
- UGGT1 (UDP-glucose glycoprotein glucosyltransferase 1): Congenital disorder of glycosylation, type IICC (OMIM:621381, 1/1)
- WT1 (WT1 transcription factor): Meacham Winn Culler Syndrome (OMIM:608978, 1/13)
- NRAS (NRAS proto-oncogene, GTPase): Noonan syndrome 6 (OMIM:613224, 1/10)
- THSD1 (thrombospondin type 1 domain containing 1): lymphatic malformation 13 (OMIM:620244, 1/1)
- FOXF1 (forkhead box F1): alveolar capillary dysplasia with misalignment of pulmonary veins (OMIM:265380, 7/37); Congenital alveolar capillary dysplasia (ORPHA:210122, occasional)
- PGAP2 (post-GPI attachment to proteins 2): Hyperphosphatasia-intellectual disability syndrome (ORPHA:247262, occasional)
- GNB2 (G protein subunit beta 2): neurodevelopmental disorder with hypotonia and dysmorphic facies (OMIM:619503, 1/12)
- TLK2 (tousled like kinase 2): intellectual developmental disorder, autosomal dominant 57 (OMIM:618050, 1/2)
- FAT4 (FAT atypical cadherin 4): van Maldergem syndrome 2 (OMIM:615546, 1/1)
- POR (cytochrome p450 oxidoreductase): Antley-Bixler syndrome with genital anomalies and disordered steroidogenesis (OMIM:201750, 20/20)
- PIGV (phosphatidylinositol glycan anchor biosynthesis class V): Hyperphosphatasia-intellectual disability syndrome (ORPHA:247262, occasional)
- MCTP2 (multiple C2 and transmembrane domain containing 2): Distal deletion 15q syndrome (ORPHA:1596, occasional)
- DPYSL5 (dihydropyrimidinase like 5): 3C syndrome (ORPHA:7, occasional)
- SPECC1L (sperm antigen with calponin homology and coiled-coil domains 1 like): Teebi hypertelorism syndrome 1 (OMIM:145420, 1/2)
- STAG1 (STAG1 cohesin complex component): intellectual developmental disorder, autosomal dominant 47 (OMIM:617635, 1/15)
